GO term: positive regulation of endothelial cell migration
Species: Canis lupus familiaris
Database: Gene Ontology annotations
Description: Any process that increases the rate, frequency, or extent of the orderly movement of an endothelial cell into the extracellular matrix to form an endothelium.
Identifier: GO:0010595
Parent terms: is a regulation of endothelial cell migration; is a positive regulation of cell migration
Regulates: positively regulates endothelial cell migration
Child terms with annotated genes: positive regulation of blood vessel endothelial cell migration (26); positive regulation of endothelial cell chemotaxis (5)
Aspect: biological process
Evidence codes: IBA biological aspect of ancestor; IEA electronic annotation; ISS sequence or structural similarity

Genes annotated directly (4):
- AAMP (angio associated migratory cell protein): involved in, ISS
- ABL1 (ABL proto-oncogene 1, non-receptor tyrosine kinase): involved in, IBA; IEA
- FGF1 (fibroblast growth factor 1): involved in, IEA; ISS
- VEGFA (vascular endothelial growth factor A): involved in, ISS

Genes annotated directly: involved in, IEA (24):
AGT, ANGPT1, ANGPT4, ANXA3, ATOH8, CALR, EGF, FOXC2, GATA3, GPLD1, ITGB1BP1, NRP1, PIK3CB, PIK3CD, PIK3CG, PLPP3, PRKD2, PTK2B, RHOB, TEK, THBS1, TMEM201, WNT5A, ZNF580

Further genes annotated to more specific terms (22):
- PIK3C2A (phosphatidylinositol-4-phosphate 3-kinase catalytic subunit type 2 alpha)
- HMOX1 (heme oxygenase 1)
- GATA2 (GATA binding protein 2)
- RHOJ (ras homolog family member J)
- TGFB1 (transforming growth factor beta 1)
- FGF16 (fibroblast growth factor 16)
- HMGB1 (high mobility group box 1)
- P2RX4 (purinergic receptor P2X 4)
- PDGFB (platelet derived growth factor subunit B)
- SP1 (Sp1 transcription factor)
- FGFBP1 (fibroblast growth factor binding protein 1)
- SRPX2 (sushi repeat containing protein X-linked 2)
- PDPK1 (3-phosphoinositide dependent protein kinase 1)
- TGFBR3 (transforming growth factor beta receptor 3)
- HIF1A (hypoxia inducible factor 1 subunit alpha)
- AKT3 (AKT serine/threonine kinase 3)
- GREM1 (gremlin 1, DAN family BMP antagonist)
- LGMN (legumain)
- STAT5A (signal transducer and activator of transcription 5A)
- MET (MET proto-oncogene, receptor tyrosine kinase)
- PLCG1 (phospholipase C gamma 1)
- ANXA1 (annexin A1)
